# Brain_Germinal_Matrix

Organism: Homo sapiens
Source: Harmonizome dataset Roadmap Epigenomics Cell and Tissue Gene Expression Profiles
Set type: cell type or tissue
Association: gene-cell type or tissue associations by differential expression of gene across cell types and tissues
Measurement: gene expression by RNA-seq

High expression (1215):
CORT, CENPS-CORT, PRH1, CSNK2B, KCNE5, NPAS1, STK39, PRR4, ARID1B, NFYC, XRCC1, ST8SIA5, DHPS, TPGS2, TMTC4, PHF21A, ZC4H2, SMARCB1, NRXN3, GSE1, ZNF713, SCNM1, DPF2, PFN2, CENPS,
ANKUB1, KCNAB3, MTSS1, LIN37, KIAA1328, H2AC25, CSNK1E, AKNAD1, CNOT4, NELFA, PDE6D, FAM182B, CCDC112, ING4, GET1, BBS1, UBQLN2, TEX22, ZNF704, RERE, APC, CERS6, CCDC167, ENOX1, GAS2L3,
PXYLP1, FAM193A, PLXNA3, RP9, RNF214, DCTN3, THAP8, CDH24, C1orf50, CNTROB, TCF4, ATXN2, GSTA4, RBM4B, DLGAP4, DNAJC18, SLAIN1, NNAT, NCOA6, FAM89B, ZNRD2, KLHL35, C12orf57, PTOV1, DYNLL1,
ZC2HC1A, ARHGAP32, LINC01560, RTL8A, SVBP, ACYP1, MAD2L2, ARHGAP33, EFCAB7, CARHSP1, ARL9, DRP2, DTX3, DYNC1I2, MLLT11, PARP6, IP6K2, THYN1, VPS37D, HCN3, USP21, KAT6B, RBM10, CEP97, BGLAP,
CASC3, RNF32-DT, POU2F1, ULK2, DVL3, ZHX2, PJA1, DCLK2, RAB11B, NPTXR, PSMF1, EIF3H, ELP5, RAB3A, SPAG9, ERV3-1, CRB1, CERS5, CEP89, DCTN2, PAFAH1B3, CLASP1, GLCCI1, ANKRD13B, SLIT1,
SMAD4, RPRD2, ATXN7L2, MDGA1, TMEM25, HBA1, DCTN4, ATAT1, ZNF177, MAST1, GDI1, MANEAL, MEX3B, ZFP1, HINFP, CLIP3, WDR47, ZNF821, CSTPP1, POGZ, KCTD13, LPAR2, RUSC1, PSME3IP1, PGBD1,
GPR173, FRS3, IDH3G, ANKRD6, KCNRG, NFIA, ARMC2, ZNF428, CBFA2T2, TIAM2, SAP30, HSPA1B, SEPTIN3, EIF3L, CLASP2, NEDD4L, GSK3A, FOXO6, NMNAT3, MTSS2, HSPA1A, VPS28, SGF29, SS18L1, RTN1,
TRIM46, BCOR, PRR19, PARP16, PRR3, BEND5, BCL11A, GNAS, KIDINS220, RARA, MATCAP1, SCN3A, AAAS, TTLL9, CEP15, SNAPC3, ZNF300, CACNB3, SF3A2, PCBP3, PCGF2, TLE3, FXYD6, GFAP, POLR2J3,
ZMIZ1, ATF7, FAM219A, NYAP1, AP3B2, CACNA1B, ARHGAP19, MYL6B, PRDM10, OGG1, MTA1, MICU1, BUD13, THAP2, CMTM1, EMSY, CCDC88A, NFIX, VPS72, ZNF112, BMERB1, NKIRAS2, KALRN, SAMD10, NFIB,
SMARCC2, RUFY2, ENDOV, HPCA, KIAA1549, DPYSL3, CRMP1, SETBP1, RNF38, TUBB3, ZNF528, RASA4B, SPACDR, TOP6BL, HBA2, PARP2, B4GALNT1, TMPRSS5, KIAA0408, ZNF250, ZNF532, GPR137C, DISP2, TRIM13, KMT2A,
TRIM3, MAPK7, FUZ, CELSR3, GDAP1, DRC8, TMEM39B, PAK2, CASTOR2, MED25, KCNN1, DPF1, NREP, DNAAF9, OPHN1, PRSS27, WASF1, MNS1, STMN1, KIF3C, EXD2, ADAMTS10, TTLL5, SEPTIN5, ATL1,
VIPAS39, HECTD4, DDAH2, GNAO1, EHMT2, TULP3, AKAP6, ZFHX2, ARHGEF2, CDK5R1, NRXN2, PRPH, UNC79, PRR14, PCBP2, SHTN1, BANP, FNBP1L, CARMIL3, ANO8, C17orf100, UCKL1, APC2, PRDX2, DPYSL2,
DPYSL4, FBXO21, ATF2, MYG1, MFF, RALGPS1, GNB1, BSN, ZNF627, SIMC1, AKT3, POMZP3, ARB2A, DNAH10OS, ZSWIM5, PRRT2, SLC41A3, BRME1, DENND6B, CAB39L, C1QTNF4, MAPT, SEMA6C, YPEL3, USP11,
INPP5E, CELF5, ZMIZ2, CORO2B, YIPF3, ARRDC3, KANSL1L, SAP130, UBE2L6, MTCL3, H1-0, LINC02210, ALG9, HSD11B1L, DLGAP1, POLR2J2, CCNI, CHODL, ING1, MN1, ZNF785, BTBD2, SAMD14, LRRC49, ZEB2,
PPP2R2D, GSTM1, EBF4, RCBTB2, TMEM151B, AKAP8L, CDO1, ACD, ADGRV1, MAPK8, TMTC2, ATN1, DISP3, ASIC3, NANOS3, PRTFDC1, STARD9, HBG2, LDOC1, ATP1A3, GRAMD1A, CASTOR3P, CIART, WIZ, RUNDC3A,
EPS15L1, KIF5A, PODXL2, CHST1, NACAD, SOX4, VPS26B, GNB2, TBCB, GAREM2, VEZF1, MAPK10, TSPAN7, CHD7, PAIP2, CHST10, YPEL1, CCSAP, ZNF34, YY1AP1, CAMSAP1, PRPSAP2, NOTCH1, GAD1, PDE9A,
ZNF362, TRIM36, LRRC75B, RBM18, EEFSEC, SCN3B, GNG2, STX1B, SLC12A5, NUMBL, QRICH2, CCDC40, SLC22A17, PKNOX1, BRSK1, CHD5, SPIN3, ATP6V1G2, NT5C3B, THRA, PCDHB3, CEP170, ATP6V0E2, POU6F1, GPR153,
DLG4, TBC1D3H, ZFP28, CDK16, ZBED8, BSCL2, PDZD11, NSMCE1, KCTD7, PBRM1, HEY1, SP4, MAPK8IP2, ZNF418, SYNE2, PAQR6, CRYBB2, GABBR1, LDB1, JPT1, DCAKD, CDK20, PIANP, MEIS2, MEAF6,
CDC42EP4, EIF3F, UNK, ZNF233, CSRNP2, ARHGAP21, AFDN, PNMA1, SORCS2, TBC1D3F, ZNF474, SWT1, RALGDS, NSD3, TUBB4A, SLC25A29, BAZ2B, UBXN2B, RNF187, ZNF74, WASH4P, TNKS, MED12, OLFM2, WDR19,
SMG9, ARMH4, CSPG5, GPR21, ARHGEF7, FNDC11, TSC2, BBS9, RAD52, SAMD1, ZNF117, MAGI3, ARL10, WBP1, ZNF135, ZNF772, TBC1D17, BCAN, ZNF438, ZNF358, KIAA1191, PHF14, MAPK8IP1, RTN3, ZNF610,
PCDHB4, ANKS1B, DRAXIN, PCDHB15, ZNF609, FBXL16, CNOT3, PKIA, CIZ1, FBXO42, ATP1B2, CYTH2, ZNF143, MAST2, GABARAP, SCAPER, VN1R1, ATP9A, TMEM94, PACS2, RPAIN, CDK19, CRTC1, KIAA1958, AKIRIN2,
SLC75A1, MOSPD3, NRBP2, TMEM59L, RAE1, NUDT11, CLCN6, ERGIC3, GSTM2, MAZ, RCOR2, CRACD, PRKAR1B, NUDT3, C3orf70, RAB6B, WASH6P, SH2B2, TUBB2B, INTS3, CASP2, NPIPP1, HDAC9, PALM, YPEL4,
RAB33A, STOX2, KATNA1, PTBP2, TSC22D2, LRRC37B, CNIH2, CTDNEP1, GPRIN1, DUSP18, ARHGEF9, HDAC6, MED30, HES6, ASB3, SPEN, EMC9, PGAP1, HMGN2, CACNB1, UPF3A, GAB1, CILK1, KMT5B, CMIP,
LRP2BP, ZNF280D, FAM171A2, RAB5B, AFAP1, NUDT10, ASIC1, PEA15, GPSM1, GAL3ST4, PRKCA, TRIM9, DEDD, TMPRSS9, FAM168A, IFT46, KATNAL1, TUBB2A, ZNF213, ARL8A, ZNF433, GP1BB, HGFAC, RNASEH2B, AFF3,
TBC1D3B, CENPV, IFT22, TRIOBP, SYT11, TMEM8B, RASA4, TTLL1, KLHDC3, ZNF346, RFX7, PRELID3A, SRGAP2, DLG2, INO80B, HDAC2, DTD1, SMARCD3, SSR2, C8orf82, DDN, FEZ1, UBE2R2, PSMC3IP, ROBO1,
USP30, PCNX4, DLL3, ATXN10, PTPRS, KDM6B, KLHL25, RTN2, ZNF227, VCF2, IKZF4, NRGN, LRRC61, ELFN2, SUPT3H, SYN1, TET3, LRRC4B, CUX1, TERF2IP, RASD2, ARNT, PPP2R1A, TOB2, UPK3BL1,
GALNT8, ADD1, STXBP1, PCSK1N, VGLL4, SIRT2, C14orf132, THRB, NHLH1, TADA1, PPDPF, DALRD3, PBX4, PIP4K2B, BBLN, NGRN, RTL6, STRN4, TAS2R14, TEKT2, WBP2, RUFY3, RGS12, GRM1, HHIPL1,
MXI1, NCOA1, NCAM1, GSTM5, ZNF836, DYNLRB1, GPC2, ZNF414, B4GALNT4, HES4, RBFOX2, CPNE2, MAGED4, SCAMP5, MTCL2, RIPOR1, TMEM91, FAM110B, TMOD2, ENO2, PAAF1, VASH1, INTS9, SPATA7, MAP2,
MTURN, NDUFB11, FAM220A, FAM161B, ZBTB18, FTO, CEP131, C2CD3, TAGLN3, TTC28, SMAP1, CHD3, LSM14B, SSBP2, MGAT5B, ARHGEF33, KLF12, MBOAT2, ZNF133, NUDT1, SBK1, MAML1, MSANTD1, NLGN3, SLC16A14,
PGBD5, APBA1, KRABD2, TOX, RUNDC3B, BRSK2, ZNF653, TMEM81, SOCS7, GRIK5, PGLS, DNASE1L2, TCEA2, KCNH4, BTBD8, L1CAM, DRC10, WDFY3, SRSF4, SPMIP6, NDRG3, REEP2, XAB2, ALMS1, KBTBD6,
ZBTB20, GNAZ, MAGI2, TFAP4, KCTD17, TNPO2, RTN4R, COMMD9, FIG4, MARK4, CREB5, KHDC1, INTU, TTLL7, KBTBD7, STMN3, H2BC21, PCIF1, HSPA1L, H1-10, PCDHB13, AADAT, WDR17, SHF, LRRC24,
RNF111, TUBG2, MMP24, BRD3, ADGRB1, CDCA7, HDAC5, TBCK, GDF1, ALDOC, BAG6, APEX1, RSPH14, DMWD, SMPD3, MAP4K4, TMEM121B, SRCIN1, SPTAN1, RBM14-RBM4, DCHS1, CITED1, KIFAP3, KIF21B, APLP1,
ELMO1, MAP2K5, TAS1R3, DDX49, CCND2, RNF122, SLC35F1, UBE2E3, NPIPB3, NEK4, IGBP1, TBC1D3C, MAGI1, BSDC1, SIAH1, MVB12B, POMT1, SYP, KIF26A, LMBR1L, CDKAL1, CALM3, AIFM3, GPATCH1, ACBD6,
ST3GAL3, KIAA0753, CCNA1, CERS1, TP53I11, GARNL3, YEATS2, ZNF880, MEX3A, RIMKLB, ZFP36L1, POLB, NBEA, CHRNB2, ZNF84, VWA3A, ZNF711, ARNT2, RGS9, HAPLN2, DYNC1I1, IFT38, KLHL7, ZNF692, PDZD4,
SLC29A4, TESK1, SLC1A3, GPR137B, RASD1, OTUB1, UBL7, ELOF1, ST7, GDPD1, MOXD1, ANK2, HSDL1, GPS1, ARID1A, BICD1, GATAD2B, CYP46A1, SCNN1D, ZBTB17, ABHD8, TXNDC16, BASP1, RTL5, EEPD1,
FSD1L, CFDP1, MAGED4B, PPME1, PTCH2, SDC3, GPRASP3, STX8, ZNF25, R3HDM2, TUT4, NRM, TMEM240, GABARAPL2, ARC, RABL2A, HPX, CADM4, GIT1, LY6G5B, REEP1, RBM33, ZNF445, AGPAT4, SRGAP3,
MOB3B, ZNF154, CHRM4, TTC3, MGRN1, ADGRG1, ZNF248, HNRNPUL1, TECTA, JAM2, SYT17, MED24, CLK3, ZNF578, AJM1, FAM229B, ZSCAN9, COA8, TRIM62, DYNC1H1, BEX1, CDKN2D, ZNF397, PCDHB14, H2BC26,
COMMD6, ARHGAP39, ZNF221, HMGB2, PHF2, ZNF793, TMEM44, FAM110A, MAU2, TMEM222, PPM1E, ZSCAN18, MAPRE2, SUPT20H, KIF21A, KLF7, PHLPP1, KLHL17, SHANK1, CLPP, KMT2E, PNMA2, KLHL26, SLC15A2, CHERP,
DNAJC6, AP2A2, GPR137, PHOSPHO1, NOS1AP, PSD, CAMK2N2, GOLGA7, FXYD7, ZNF8, ENKUR, PELI2, C19orf44, MAP6, SARM1, IGDCC4, ZNF71, PKD1, INTS12, SCN8A, ZNF20, ARL3, CFAP210, LMO4, KANSL1,
PRAF2, TAS2R19, NGEF, TSC1, RBM23, RFPL3S, SAMD4B, ZFHX4, KIF1B, UNC5A, BCORL1, GPR75, ASGR1, MEIS3, MCUB, PRMT2, PCSK4, ZNF415, GPR161, SPEF1, IRAK1BP1, DNM3, MICAL1, SMOX, ACVR1B,
POLDIP3, ZNF70, MAP1B, SLC10A4, FBXO44, SRSF12, SP2, ZNF776, SPSB3, JPH4, EPC1, PLEKHG2, PACC1, ATP6AP1L, NCK2, GRM2, PLPP5, AUTS2, ASAP1, ADCY1, DUSP8, FAM171B, IAH1, GLIS2, HCN2,
NPRL3, ELMO2, DBNDD1, NAPB, CCDC136, CHCHD6, GNAI2, RFX1, LMTK3, PSMB7, GPM6B, VAMP2, PPM1D, VEPH1, ADD2, ANKMY2, PTPRN2, CKB, DBN1, SMARCD1, MINDY1, SPIN1, USP22, DMAC2, QKI,
YWHAG, CCDC28B, RNF144A, ZNF585A, DMXL2, FZD2, DCAF7, RFX3, COLQ, TRIM2, NPRL2, CPLX1, TCF12, RFNG, TRIM69, EFR3B, CPLANE1, ZNF615, GGT7, FAM131B, LRRC37A3, SOX6, GTF2I, LYSMD1, FAM120C,
NOA1, CABLES2, DOT1L, DIP2C, SFXN5, PBX3, VRK3, NLGN2, SEC61A2, KIF2A, TMCC2, IL17D, CRYZL1, MKRN1, HSPA2, SLC35E2A, RBM14, PDE4DIP, DOP1A, TUBA1A, RTL8C, APBB1, TRIR, LRP3, VPS45,
HNRNPLL, CLNS1A, ARL4D, PTPRA, CUEDC2, TMCC1, PHC1, NFYA, TROAP, KCNH3, PHACTR1, EZH2, SMDT1, ANKRD53, LUC7L3, CASKIN1, CREBBP, ANOS1, CWF19L2, CCP110, CDKL2, CALCOCO1, GPRASP2, NSFL1C, RAP2A,
ZNF491, GDPD3, PCBP4, ATRNL1, ADGRB2, RAB30, ABAT, HIRIP3, USP49, ZNF382, GFOD2, ZCCHC14, ZNF384, MXD3, LCMT1, PI4KA, IFT52, YLPM1, FZR1, DOCK7, STAG1, FAM241B, TCP11L1, RND1, ZEB1,
EPC2, CYBC1, NR2C2, MSRA, SIAH2, ATP8A2, RAB3IP, ATP6V1G2-DDX39B, ABHD16A, NPR2, ANKRD37, EVL, MAGEH1, EPHB2, FAM78B, CX3CR1, ANKRD46, MYLK2, MORN4, CLIP2, DAPK1, CRHR1, CBARP, FAM219B, LRTOMT,
KIF3A, ZFP37, CCNE2, BICRA, ARAP3, TMEM131L, WSB2, TUB, DDX41, SYNGR3, NDN, MPP3, ADORA2A, SBF2, E2F2, ZNF738, RCE1, CRIP2, SOBP, NT5M, LRRC23, PLEKHG5, USP3, ATP6V0A1, STX7,
PCDHGA11, ACAP3, CPAP, SLCO5A1, SEC24B, ZNF337, TCP1, TMEM9, FGD1, DCAF5, ZGLP1, ILDR2, FAM222A, ZBED8L, TMEM121

Low expression (1395):
HTATIP2, PTER, SYNJ2, CNOT11, AFG3L2, SVIP, C2CD2, PIGW, JADE2, TRMT6, EFR3A, SHLD2, RIPK1, RRM2B, AAGAB, PRX, HEATR3, PGBD2, TMEM64, OPA3, TBK1, ETF1, ELAC1, PPFIBP2, PNO1,
RAB29, MTFMT, SLC25A32, SRPRB, LIG4, CHPF2, ABHD13, ZNG1A, PUS1, FAM76A, AKAP3, ZBTB24, HYKK, SEPHS2, GALNT4, C6orf47, YRDC, CCNYL1, GCC1, C4orf36, NUS1, DENND2C, ETV3, GEMIN7, PYGO2,
GJA9, NPLOC4, HEXB, TOR1AIP2, SEL1L, NSUN2, KIF16B, ZNF18, EEF2KMT, RCC1L, DDX28, RAG1, BAK1, TSLIG1, DNAJB11, NRBF2, WDR46, RAB43, SLC26A2, NEK8, PPTC7, FRMD8, SMPD2, ARFGEF2, TMEM267,
SLC50A1, NCEH1, TMEM41A, COX18, OSBPL3, NAT1, CDR2, STX17, DTWD2, POLR1F, MTERF3, UBN1, CTDP1, RARS1, MRM2, TMEM102, PPP1R3D, METTL1, RNASEH1, B3GNT2, ARPC5L, DCUN1D3, PMM2, TXLNA, VRK2,
DDX54, SWSAP1, PTPN1, PYM1, GSTT2B, ANKRD42, TTPAL, LCA5L, TLDC2, AEN, CCDC137, POC1B-GALNT4, SLC39A11, EXOSC6, TRPM6, PRMT9, FKBP5, PHACTR2, VAMP7, GAR1, UBE3C, ILRUN, CARNMT1, PSMG1, KDM4C,
DNAJC14, P2RY2, SMARCD2, KCNE1, NOP14, ATP13A3, SLC25A45, TRAPPC3, SESN2, ZNF7, OSTM1, ICMT, TRAPPC10, GCLC, PFKFB2, NIP7, RRS1, GPATCH3, USP53, AGPS, VPS4B, ATXN1L, RASSF3, SMIM12, CASP8,
TNIP2, ISG20, EIF4G1, KICS2, VPS18, PPFIA1, UFSP1, EDEM3, NUDT13, MYCBP, SPCS3, EHD4, DDI2, CCT6B, OXLD1, RRBP1, C1GALT1, METTL25, SHC1, EXOC8, SUSD6, S1PR2, MIPEP, QTRT2, FADD,
LDLRAP1, ZDHHC7, FECH, RWDD2B, TPRG1L, PSMD12, HEXIM1, KDELR3, TMEM87B, IRAK1, TESK2, LTV1, SURF4, KDM8, PLEKHG6, MAP3K6, LARP4B, PPP1CA, WDR53, SETD9, TOR3A, LRRC69, CLPTM1L, CCDC25, RNF6,
SLC30A5, STYX, GCLM, JMJD4, PWP2, KYNU, BNIP2, MTIF2, E2F6, ZNF217, DORIP1, GALNT10, MRM3, TM9SF3, PCTP, ENDOD1, RELB, CTBS, TPST2, DUSP5, CUL4A, RIOX2, ESYT2, COMMD8, LAP3,
SLC31A2, PI4K2A, TRAF3, FBXO33, TNFRSF10A, SLC35A3, DCAF4, IL17RA, PPA2, ISY1, LARP4, SLC12A2, GCNT1, DNAJB14, WDR43, AP4E1, SH2B3, FZD6, EOGT, POGLUT1, M6PR, HSPBAP1, STK17A, FRK, PRG2,
SLMAP, MAP3K11, TNFRSF10C, RASL11A, TMED1, IL1RAP, CPD, PIEZO1, CYB561D2, MAP2K3, BCAR3, GTF2E1, DRAM1, PSTPIP2, IDE, CAST, HSPA5, ZNF707, ELL2, NUP42, TACO1, NIBAN1, MPZL3, SLC25A33, PSMC2,
TRIM34, IRAK4, TRIM6-TRIM34, CPT2, C1QTNF12, HPS6, EIF3B, PROSER2, ZC3H12A, GRB7, TPRG1, SRPRA, TNFRSF10B, TMEM248, PUDP, PTP4A2, XBP1, SP6, MALSU1, CLCF1, GSDMD, SLC20A2, SLC35F2, CHAC2, TIGD2,
TMEM33, TRAM1, ELK3, ENTPD7, PIGP, NANS, CACUL1, IRAK2, USP45, LYSMD3, ASL, GPR157, SYPL1, SCPEP1, VPS13A, ICAM3, LACTB2, FAH, MAGT1, GYG1, AHR, SNAP23, AP3B1, VPS33A, FXN,
TGDS, TRNT1, IFRD2, QSOX1, TBC1D4, MOB3C, SEC24D, PSME4, ENOSF1, SLC61A1, TRIM56, ARL4A, SNX11, FYCO1, CCNC, ZNF394, MAPKAPK3, C3orf52, NANP, STEAP3, NKX3-1, PRXL2C, EEF2K, ALG2, ANXA7,
TRIM25, ASB13, DEGS1, IFT54, CHRAC1, SAR1B, REST, NFKBIZ, SCNN1A, FICD, GOLT1B, C11ORF48, TYW2, RDH10, ENOX2, CD164, FNDC3B, LTB4R2, CYREN, SLC39A14, MYL12A, ABCC3, TEC, UTP3, OXCT2,
TYW3, MAP3K8, XYLT2, KLF16, PATL2, PI4K2B, NUDT18, IRF1, AGA, ZCCHC9, CMTM6, ZNF839, GON7, TMEM63A, MCFD2, THEM4, CRYBG1, MGAT2, ARPC1B, HLCS, SPHK1, DNAJC16, NLRX1, TPMT, CCDC86,
LNX2, SACM1L, FAM86C1P, LTB4R, UTP15, TXNDC9, ISM1, RHOD, PDCD2, ETFBKMT, MARS2, DNAJC3, PSEN2, TRIM5, RRP15, UBAC2, ANO9, SYAP1, PRICKLE3, IL2RB, ZNF267, SUMF1, RPUSD2, SEC23IP, PEX3,
C5orf22, PCK2, S100A13, IKBKE, PRKAR2A, DPH3, SHQ1, ALG1, SH2D4A, DOLK, THBS1, TMEM165, STN1, KBTBD8, METTL15, CDNF, CTAGE4, NFE2L3, CEACAM1, CD2BP2, LPP, FMO4, ACSM3, ANXA11, SLC35A2,
SUCLG2, LIMS1, DENR, ZNHIT6, CTSC, ST20-AS1, NAPG, FLNB, RAP1B, SETDB2, TAF8, ATP1A1, GLYCTK, CAAP1, RPP38, NMT1, XPC, VASP, SLC35D2, AIFM1, RAB11FIP2, TRIAP1, CCDC51, DNASE1L1, SLC39A5,
CLP1, UQCC5, TNFRSF8, FHIP1A, SLC10A3, ITGB7, IMPA1, ZNF600, ERLEC1, LRRN4CL, YARS1, SLC24A1, NOD1, ENTPD5, TNFRSF11A, GSKIP, PGRMC2, HUS1B, MGAT1, MCCC2, RFLNB, ZDHHC5, MTR, AKIRIN1, NT5DC1,
FAM209B, TNFAIP8, MAN2A1, PLSCR1, UNC50, PPP1R3B, SSX2IP, RBKS, SCO1, MDM2, PHLDA2, CYB561A3, FXYD5, IL18R1, CALML4, ADAT2, ZBTB38, FAM114A2, TRIM68, ANXA4, SGMS2, EIF5A2, RNF125, STT3B, E2F4,
AMD1, PNPT1, GOSR1, SSR3, MIS12, UPRT, TMEM243, EXOC3-AS1, SDE2, NAMPT, RAB27A, ITGA5, WDR55, TTC12, ARL1, TENT2, CC2D1B, DNAJC25, SIRAL2, SPSB2, PPARGC1B, LACC1, RBMS1, DOCK5, STEEP1,
PAFAH2, TBC1D8B, SLC25A13, GTPBP10, CEBPB, TRIM22, TFB2M, ZNF57, COA7, BOLA3, UBLCP1, GMPPB, BCL2L13, CAPZA1, PARL, HPD, WWP1, NMI, B3GNT9, NUDT4, RRAGC, UHMK1, RAB11FIP1, TMPRSS3, SLFN5,
POFUT1, TRAM2, TMEM109, KRT8, MAFK, SPTY2D1, ACOT9, INPP5B, NFKB2, AMIGO3, CRYBG3, BAX, BECN1, PAPLN, PRR13, ZNF200, PARP14, IL1R1, CCDC122, PANK2, SNTB2, SLC2A13, SNX9, DHX32, TRABD2A,
ZNF784, MKNK2, SRD5A3, ZNF30, STAT1, HFE, GTF2A1, SNIP1, GJC2, ETS2, CPNE8, ELF3, STX3, GXYLT2, NMNAT1, CMTM8, AFF1, EXOC3L2, ETV7, TTC39B, PGAM5, NABP1, RREB1, PRDX6, EHHADH,
TMEM106B, NIT2, LMAN1, RMDN1, SYDE2, POP4, SPTLC2, ADPRH, PDIA3, C6orf120, PCYT1A, ZSCAN5A, ST6GALNAC2, TRMT2B, ABCF1, BCL2L12, ORMDL2, TMCO4, TKFC, RPP14, PSMD5, ADA, GDPGP1, PLD1, LYN,
DCBLD1, IGF2R, STAT3, GTPBP4, TRIM21, PDF, RGPD1, CCNY, PHLDB2, WDR89, LBX2, NQO1, DUSP7, ARHGAP18, KTI12, KAZALD1, DHX37, ZMPSTE24, DLD, SPTLC3, SPAG1, ZBTB7B, ADM2, ITPR1, IFFO2,
PDE12, AKAP8, SPAG4, BTBD19, SPRTN, MATN2, APOL2, SOCS3, EMB, IRF3, NAGPA, MUSTN1, SERPINB1, AQP3, IL4R, PALM2AKAP2, ITPR3, DDX21, CGAS, DIMT1, PRMT6, ATR, ASB9, DPP4, TIMM10B,
TRUB2, GCH1, LUZP1, LACTB, EIF5A, MIER1, PPL, PERP, DPH2, TENT4B, AHNAK, STK3, UNC93B1, ZDHHC12, SLC33A1, HSPA9, OMA1, COX11, SPCS1, KRABD5, DKC1, ZC3HAV1, RWDD4, FBXO24, NHLRC4,
TMED9, PSMA3, DIAPH2, ATP8B1, USP14, SERTAD1, PIGK, ALDH16A1, YKT6, MTMR14, AEBP2, TTC7A, PSORS1C1, STAT6, FAM227B, RRAS2, LPCAT2, PRKAA1, ZNRF2, SDF2L1, TENT5A, SLFN12, RDH14, ADAMTSL5, PLPP6,
TMBIM4, CTAGE8, DPP8, ELF1, TRIM66, AGPAT2, ACSF2, RHBDD1, SLC44A4, TWNK, ADGRE2, NOM1, NOP2, ABCF2, MYC, ZNF563, SYNGR2, IER3IP1, THUMPD3, PPP2R1B, ALDH1A3, TUBGCP5, VDR, ZNF396, OGFOD3,
ERO1A, RAP2C, HACD1, LENG9, RAMAC, ADI1, STPG1, CLYBL, B4GALT1, TMEM38B, BRMS1, BCL2L11, EDEM2, SGMS1, DNAJC21, SURF6, DCUN1D1, APRT, IPO8, SYTL2, TMEM35B, LHFPL2, ABCC4, ELOVL1, NTMT1,
EMILIN2, RHOQ, TASP1, COL17A1, ACTR2, SH3D19, GFM1, HOMEZ, RBPMS, PHF7, CPM, MIA2, SLC39A7, UBE2G2, SAV1, ARHGEF35, GPBP1L1, NUDT19, CYB561, BIK, JAK3, VAMP3, SP140L, FRMD6, ATP6V0E1,
PMPCA, TMEM236, LSG1, PLEKHF1, ORAI3, RTN4IP1, SMAGP, UTRN, RGPD2, ARHGAP10, SLC43A1, PRRG4, TLCD1, PNPLA4, WASHC4, SLC66A3, LAYN, MAP7D3, TMEM168, TGFBR3, SLC16A5, NBN, TIGAR, OSBP, HARBI1,
TMEM154, CLINT1, FAM91A1, CD79B, NKAP, MYO18B, MYH9, PACSIN2, SLC45A4, FDX1, POLR1G, RMDN2, COL18A1, PUS7, B4GALT4, SPTSSA, KTN1-AS1, SLC71A2, ELAC2, ITPRIPL2, DNAJC9-AS1, MTHFD2, COQ10B, ATAD3C, TMEM209,
CCDC17, NAMPTP1, STIMATE, RXYLT1, SLC67A1-AS, DYSF, SLC67A1, DNAJC10, WWC2, TPK1, TSNAX, ATL3, STK17B, FRRS1, MOCS3, POLR3E, SRP54, CLMN, SLC35B3, CREB3L2, SETX, NAA50, SACK1G, PLEKHN1, FAM53A,
CCL28, LGR4, GALNT6, HIBADH, PAX8, TCF7, TSACC, GPAT3, SLFN13, STOM, SDAD1, TRMT10C, ZFAND4, DCTD, ADGRE5, NOC3L, CCDC71, FAM20B, MOGS, BET1, TOR4A, ANKRD65, USP50, GGACT, WDR36,
HCCS, ERCC4, HPS5, TXNDC5, GGCT, CHUK, KCTD11, APOBEC3D, MAIP1, KCNN4, OTUD7B, TAF13, TRPM7, CPPED1, VCL, MSRB1, TNFAIP3, HMGCL, CLIC3, ALG5, TIMM23, PARP12, GSTT2, CYCS, CDKN1A,
LRRFIP1, VPS26C, RPH3AL, SLC22A1, NDUFV2, SCO2, SLC38A2, CDC42BPG, CD200R1, VCP, CD2AP, KRT18, NAIF1, LRRC59, DMAC2L, LTBP2, REEP3, RAB5IF, CLDN7, TRIM44, MYLK4, AMACR, MED31, KIF1C, THAP12,
CD40, IPO4, TRMT10A, RPGR, NAAA, C8orf76, ANXA9, TES, MED18, ZNF101, GPATCH4, FMN1, GBP1, TNFAIP2, CCDC126, HS1BP3, SLC46A3, MAPKAP1, DDOST, OSGIN1, UAP1L1, CARD6, MICAL2, SRFBP1, DERL2,
IL27RA, LETM1, SMAD3, DHX16, PGGHG, PBX2, POU5F1B, NAA15, ERMP1, TMEM71, TNFRSF10D, ESRRA, MIX23, COL14A1, TRIM6, APOBEC3F, RAB21, GTF2H3, FER1L6, OSMR, GNPNAT1, RAPSN, ECPAS, ANKEF1, MTPAP,
MAK16, KHNYN, TM9SF2, FOSL1, TPM3, LRG1, TMEM106A, SYTL1, AGTRAP, DHRS2, SPOCD1, ABCE1, SUMF2, SFN, ITIH3, CCDC71L, ANXA2, PIGN, MRTO4, TRAF3IP2, CLDN23, BABAM2, YBX3, CMC1, LPAR6,
BIRC3, SRRD, RNFT1, RRP36, LAMP1, ZNF816, PAPPA, MICA, MTRR, CDV3, EIF4H, INTS5, KCNK6, MLYCD, SLC25A35, ZNF622, PPP4R2, PSME3, TADA2B, EPS8L2, ERLIN2, SLC26A6, LPCAT3, CARD10, CCDC69,
GNL3, HLA-DOB, PMEL, LCLAT1, XPNPEP1, MCM9, CPSF2, CDC27, NOCT, RAB38, WDR1, SP140, CPS1, TMEM70, PDHB, IL17RE, SEH1L, CERS2, ZNF268, MNMIP1, CYLD, KLKB1, SLC4A11, PARN, HYOU1,
POLR1B, CDK7, TRIB1, ITGB1, TMC4, HEBP2, TSFM, UBP1, SERPINB8, SOX7, CARNS1, OTULIN, IER3, ANKRD40, INSC, TMBIM1, RANBP2, GATAD1, WARS1, ATG16L1, AGFG2, HDAC1, CBFB, TMEM186, ALG6,
CSNK1D, ADTRP, SDC4, TSPYL1, FASTKD5, FKBP1A, MARS1, TGFBR2, ELF4, KCTD9, BCDIN3D, EDEM1, S100A4, ARF6, FBXO9, GRWD1, WDR81, OSTF1, CMTM7, RAB17, GPHRA, NOP16, TMEM250, CIMIP2B, CAP1,
ZNF552, KIF13B, MMACHC, ZNF321P, ALDH1A2, TAP2, PIP4K2C, S100A2, MYDGF, OGFOD1, TJP2, FAM241A, NUDT22, APEX2, CEP104, MYLIP, BRCC3, PSMA5, BET1L, DLG1, TFRC, C1RL, GPATCH2, TPD52, CD58,
C1orf74, EIF1AD, MTHFS, LIF, PLIN3, SLC35F5, RGPD5, NFKBIB, GPAT4, SMIM3, TIMM8A, HACD2, C7orf25, NOL8, SYNM, RARG, MICALL2, ITGA4, UGCG, LIPA, PDXDC1, URB2, AVEN, SLC35A4, ACADSB,
TOM1L1, BCL7B, ATG101, CRELD2, TMOD4, FAM86B1, DHX33, KIF9, ACSL4, HSH2D, NDUFS1, FZD5, ANO6, NFE2L1, PPP2R5A, MICOS10, SZRD1, ACADVL, PEX7, IRF4, PRORP, FHL2, ESRP2, RIGI, SIL1,
THUMPD1, BLZF1, IMP3, ZNF658, PSMD7, SLC39A1, DNAJC25-GNG10, CLN5, RER1, BZW1, FCF1, METTL23, LYPLA1, TRMT1L, TARS1, TMED10, PPP6C, PTGS1, UTP18, DNAJA3, POU5F1, CRACR2B, ZSCAN32, TTC38, SLC30A6,
GCNA, NOMO2, ITGB6, CAPN12, APLF, MYLK, MCTP1, MARVELD2, DHX58, C6orf132, MBD4, HYCC1, SENP2, DPM1, GOLGA5, LRRC2, SLC25A3, RAB1A, XPOT, SNX18, SMN2, MTMR12, SLC11A2, PDCL3, SOCS6,
ARMC7, SLK, PEX11G, PIGB, GRK3, GSTO2, IL15, DHRS4, CLN8, UBE2J2, NARS1, DUSP6, TUT1, PREB, DENND10, EMC2, IFRD1, BRI3BP, APOA1, TMED7, CYB5R2, ZNF449, FLII, KAT14, HMBS,
RRP9, HDDC3, SIKE1, CHD1L, PKP3, PSMC5, XIAP, TLN1, RIPK2, DBT, G3BP1, SNX17, DIPK2A, ATG14, TIMMDC1, DUS2, NAA20, ZBTB43, CUL5, ZNG1F, GALNT12, MCUR1, ABHD15, GCNT4, KANK1,
FOSB, CFAP70, MICB, AIFM2, PCSK7, ECHDC1, SHOC2, EML3, SLC7A6, CCDC68, ENTR1, SLC19A2, PPP6R1, BCKDHB, PTGES2, ATP8B3, ZNG1E, RBM43, SSU72, C1GALT1C1, TTC27, HESX1, MYBBP1A, GFI1, GADD45A,
NEK7, LINC01465, TRIM38, STBD1, PTGS2, SLC16A13, TMEM192, FASTKD2, TXK, AIMP2, UBQLNL, IL13RA1, SLC25A16, MUL1, NMRK1, PPARA, CCDC102A, TARS2, MAN1A1, RNASEL, APOBEC3A, PRSS23, MTHFR, APOBEC3G, SEC61A1,
CHMP2B, DPYD, CTDSP1, CDC40, LRBA, EFCAB14, INPP4B, DTX3L, PABPC4, NOMO1, PRRG2, ACSS2, CNST, LMAN2, GTF2H1, MIMS1, SH3TC2, VPS36, RNF135, USB1
